Organism: Homo sapiens
Source: DSigDB
Evidence: PubChem bioassay activity

Targets (2):
- EHMT2 (euchromatic histone lysine methyltransferase 2): Potency 25.1189 uM
- HTR1A (5-hydroxytryptamine receptor 1A)

Compound: QUINPIROLE
